# Lysosomal acid lipase deficiency

Organism: Homo sapiens
Source: Harmonizome dataset CTD Gene-Disease Associations
Set type: disease
Association: gene-disease associations by manual literature curation
Measurement: association by literature curation

Lysosomal acid lipase A (LIPA) deficiency is a lipid storage disease that can result in 1) an early-onset severe form, Wolman disease (see this term), or 2) a less severe form, cholesteryl ester storage disease (see this term), of cholesteryl ester accumulation in the body (liver, spleen, macrophages). Wolman disease is characterized by neonatal abdominal distension, major or even massive hepatosplenomegaly and calcified adrenal glands, cholesteryl ester storage disease presents with microvesicular steatosis leading to hepatomegaly and hypercholesterolaemia with subsequent liver failure and accelerated atherosclerosis. (Orphanet Rare Disease Ontology, Orphanet_275761)

Genes (1):
- LIPA (lipase A, lysosomal acid type)

Link: http://ctdbase.org/detail.go?type=disease&acc=MESH:C531854
